Main olfactory bulb, granule layer
Mus musculus (genes given as human orthologs), Harmonizome dataset Allen Brain Atlas Adult Mouse Brain Tissue Gene Expression Profiles

Set type: tissue
Association: gene-tissue associations by differential expression of gene across tissues
Measurement: gene expression by in situ hybridization

High expression (1131):
MAP6D1, ADAMTS5, PROK2, LRP8, GRB2, PLEKHA2, PURB, PCDHA7, NOCT, LUC7L3, CACNA1D, LGR6, KANK3, KCNB2, PRSS36, TJP1, PTEN, GRIP2, SP8, GCNT1, DMRTC2, PHF2, PPFIBP1, HDAC4, FOSB,
CDIN1, CCDC88A, URM1, CLN6, UBA7, PBX3, KDM5B, ABL2, PPM1E, CCDC33, PLEKHA1, CASK, MPP2, RGR, GRIA2, SYT10, FAM184A, SNX7, ST6GALNAC3, OTOP2, RAP1B, DLL1, CDKN1A, IFT140, SBF2,
ZNRF1, FFAR4, CARNMT1, TNPO1, POLR3B, DLGAP4, HOMER2, SLC9A9, IST1, PALM3, C11orf96, RAD17, RASA2, METAP1D, OSBP, NRIP3, MAP3K1, NMB, FILIP1L, SALL1, MIDN, GID4, DCX, KIAA0513, CDK12,
MAMDC2, SLC16A8, SCN10A, SEC24C, PITPNM3, FAM20C, NRROS, ZKSCAN3, MED26, CACNA1H, IPO13, ADAMTS19, PCDHB15, UBTF, IRF4, KDM6B, RASA3, PPP1R16B, SLC12A6, GALNTL6, SRRM4, SIM2, ZBTB38, PCBP3, LAMA3,
FOS, ZNF516, IGSF3, TSHZ1, PLEKHA5, IQCC, CSDC2, HMGN1, TAB1, PLPPR5, SOX4, EVI5, LGR4, EML5, INPP5J, NDNF, FAM171B, SLC12A9, NFATC1, CPNE4, CCDC134, TMEM243, STOX2, FGF8, IREB2,
PACSIN2, CAPN6, SALL3, PTPRO, GSE1, KCNH3, FGF12, GNAI3, AKAP8L, SYNPR, CDHR1, ANO6, CNPY1, OPHN1, TMEM35A, CACNG5, TET1, YES1, TEX38, MEIS2, ZMIZ2, MEX3D, OTUD6A, SLC2A12, FLVCR2,
METTL2A, KIF2A, HYCC1, GPSM1, MAPKAPK3, ITGA6, GARIN2, LRCH2, AKAP13, ANKFN1, CEP20, CNIH4, ATXN1, INSYN2A, GABRB3, ZBTB40, EIF2AK4, ABR, RHOBTB3, C8A, CPA6, GNG4, AFG2A, RYR2, SIPA1L1,
ADCY8, SEMA6A, BCL6B, DNAH11, APC, SERINC5, HHEX, TAFA3, SP3, PURG, DCLK2, FMO3, DNMT1, FSTL5, STK40, SCYL2, TSPAN15, RAB5B, CXXC1, CMIP, SCAMP2, TRIM24, SV2A, CDK11A, SACK1B,
TSACC, PENK, STXBP6, TEX46, CACTIN, KCNAB3, STX6, NUP153, TXNDC16, DSCAML1, GP1BA, CIC, RASA1, BRF1, PTGR1, TMA7, GRIK5, ZEB2, PID1, TCP11L2, PSME4, CIMAP1C, AMPD2, RB1, POLD3,
TRDN, SHLD1, SEMA3C, COL24A1, PCDH10, HNRNPH1, H2BC4, MTOR, CNTNAP3, NUP107, TNXB, ITGAV, PCDHGA9, NCOR1, FOXN4, FRZB, TBX6, H2AC25, KCNF1, GARIN5B, PCDHA10, ADRA1A, MGME1, PCDHGA10, LGR5,
UTP18, SH3BP4, KCNH5, PPM1J, SMARCAD1, KIF2B, AIG1, SEC14L1, STK38L, PCDHGA11, PLEKHO1, TEX2, EOMES, PSORS1C2, PPP3CC, TM6SF1, SOST, HCN4, GAREM1, KDM6A, MAP2K1, GPRC5B, TSSK4, ACR, NICN1,
ANKRD45, ARHGEF11, VAMP2, BSDC1, CD300A, LRRC55, ARID1A, SCGN, CELF2, EYA3, TENT4B, ALX3, TASOR, NUP93, DLG2, KCNJ3, MBD6, ZNF664, PAX2, HEYL, UBALD1, HEY2, ADGRB1, TBC1D22B, EPGN,
SRSF2, CRHR1, SERTAD4, ZNF236, ZNF143, GREM1, ZNF688, PUM2, LMNB2, AMIGO1, MCPH1, TMCO6, NTN4, XRCC3, JUP, ROBO2, JAM2, TSC2, PSMB11, ACVR1, CPNE8, RASL11B, BRCC3, IRF2BPL, GTPBP1,
EVI2B, PDE4DIP, KMT2C, GUSB, GLIPR1L2, INPPL1, ASIC1, TOB1, CCL11, JAK2, CBY1, CTBP2, NOC2L, DUSP14, TSLIG3B, ZC3H4, CHSY1, NCOR2, CCR3, GAPT, GRIK3, ZNF146, DCHS1, CDHR5, PAPOLG,
SP2, CDK13, DACT1, GIGYF1, CSNK1A1, PPIC, MXD3, SNRNP40, INHBA, ZSWIM9, PRSS23, PRP4K, RAPGEFL1, C1QTNF4, SEC14L2, RNF216, ASXL3, LANCL3, TARDBP, CCDC57, ACTL6A, HDAC5, GRIA3, NPFFR2, CD2,
PLA2G5, SPATA13, MAPKBP1, INCENP, CDC42EP3, SNUPN, CHRNA10, HMGXB4, CTBS, KY, PNISR, SORCS3, WNK4, CCNL1, OSBPL3, AMELY, CNRIP1, ZNF276, UBP1, ANAPC1, ANKRD23, C11orf52, PIWIL2, RBFOX2, SNTG2,
SLC6A17, REV3L, GRIA4, PTGES, FUT2, NALF1, ZNF583, TMEM131L, MED13, HDDC3, ACKR2, SEMA6C, PCDH20, IGLON5, ASIC4, PLCG1, ANKRD34C, EEPD1, GRIP1, PHF6, PRCC, RTBDN, SERPINI1, LCA5, BTG2,
HOXC8, GLI3, TMEM139, NPR1, DLX2, HCN3, LIPF, LHFPL3, ZFP1, PCDHA9, SEMA3A, FMN2, UBE2E3, NR4A1, TXLNB, XPNPEP1, SENP1, SCUBE1, TAF15, APOLD1, PCF11, SRCAP, ZNF780B, C16orf46, DDX6,
PANX1, BACE2, MOB3C, CHST4, C5orf34, PRKCA, CAMK2B, RCVRN, TOP1, CTDSPL, ZNF711, CHSY3, ACTL7A, EIF4A1, PAX6, BATF2, CLK4, CSGALNACT1, SLCO5A1, UGGT2, TIMM44, KIRREL3, TBX21, PATL1, PGAP3,
CDCP1, CDC42SE2, MNT, CCAR1, LETM2, BTAF1, HACD2, HNRNPL, NFXL1, B3GALT1, INTS6, TTPAL, NFATC2, PCDHB8, OR10P1, B4GALT2, WDR19, DENND5B, CACNG2, C2CD5, RASA4, ERVFRD-1, LTBR, RSBN1, PALM,
MKNK2, MAP7D1, MSL1, ABCD3, CACNB3, VAV2, TLCD3B, TTYH3, PACSIN3, PFKP, MITF, PTP4A1, NIPBL, OGFOD2, HIVEP2, UHRF2, UBR3, IL1RAPL1, NET1, EPC1, VIPR2, TRIM33, ING4, BCLAF3, TOB2,
DECR1, ZNF335, DAXX, ZNF608, LIX1, RAC2, CTDSP1, ZNF287, NEUROD2, SYK, KCNA4, ZNF710, PLP2, KCNJ4, CD37, DOCK10, CACNG7, RAPGEF3, ABHD13, ZDHHC18, SRSF10, SERTAD3, LOC728763, FCRLA, TXNRD3,
SLX9, PNRC1, PEX26, CEP85, CAND2, TNFAIP8, ZNF512B, FYN, FURIN, RUNX1T1, ZBTB12, ARF5, TRIM6, UBE2K, PTPN9, PRRC2C, DYRK1B, SEBOX, HBP1, GJD2, THBS1, DNMT3A, ANKRD52, DUSP9, TIAM1,
HSD17B14, GTF2A1, GAPDH, CNNM4, RAB19, RHOQ, SOCS5, KHDRBS1, SASH1, PTPRN, RBFOX1, PLEKHM3, ADGRG1, DTWD2, SORCS2, TNRC18, SNX24, NAT14, SYT6, WDFY1, CLIC1, PPT2, APOOL, CHST11, NLRP9,
GFY, REV1, AZIN1, DEPTOR, ABT1, JPH2, KCNK18, FYB1, SSB, MTPAP, TP53BP2, PLXNA3, CHD1, RBBP4, USP6NL, HOXC12, PLSCR4, DNAL4, TH, TRPM5, CHMP2B, BNIP5, GPBAR1, BCOR, TMEM106B,
XPO5, MORC2, E2F7, HUWE1, PROP1, TLN1, NAV2, CLCN1, KCTD12, LYSMD4, GMEB2, PRMT2IP, ZNF148, GTF2IRD1, WDR20, AJAP1, PAN3, SSC5D, PCDHGA1, FKBP15, RASSF8, LRRC2, KCTD21, NTN3, CEP89,
PKP4, PRKG1, PTGS2, GNAI1, TMEM231, STKLD1, FAM135A, CNN3, ART1, RAB11FIP4, CCNT2, RAMP2, CCSAP, KIFC3, PIK3IP1, ERI2, MED23, AGBL5, CXorf66, GLDC, LHFPL6, C8orf74, CHRNG, ZKSCAN5, HDAC9,
FKRP, OMP, SLC35F4, HTRA3, ZNF202, SYBU, VAMP7, RAB5C, ELL3, ZC3H12B, SHKBP1, ANKDD1B, SARNP, DFFB, PDE1C, RHPN2, C4orf17, MICALL1, RBM20, DHX40, RAB8A, COL6A1, SHC2, OXTR, TP53INP2,
SMARCE1, ZNF3, DLX6, A4GNT, PIK3CB, PCED1A, ZNF407, ACVR2B, KIAA1217, SLC25A19, SPMIP5, TBX19, KLHL30, APOL6, TKT, CNTROB, SFTPA1, GALNT4, FDXACB1, INO80, PCDHA4, BPTF, SMAP1, NXPE4, PLEKHH2,
PI16, CHRM2, GCFC2, CNTNAP2, SLC27A1, KIF26B, ZFR, BEAN1, MBD2, CIZ1, PCDHGA4, ZSWIM6, GP9, SHB, OR1L8, FBN2, PPP1R26, TRAFD1, RBM7, HOXC13, MSL2, ATP4B, NAV1, SIAH2, SFMBT1,
PSRC1, SLC8A1, NUP214, GABRA5, KAT6A, GPATCH11, USF2, CSNK2A1, B9D2, PLCB2, KDM3A, GAD1, CYTH1, ZDHHC24, TMOD3, RAP2A, PICK1, CAMSAP3, ATP11C, POGK, ZNF518B, SFI1, MYH4, SLC1A3, LRBA,
CLIP4, HAT1, SON, PRSS45P, ZNF469, B4GALNT2, SRGAP3, KAT7, DBX2, NAT10, CCR4, MRPS5, TCOF1, CDC42SE1, KALRN, RAI2, C1orf159, ZNF598, SYMPK, NAIF1, ZFC3H1, CLDN18, HNRNPLL, PNPLA1, ACIN1,
MMS19, SLC22A3, GPR61, WIZ, PTPRK, HOXD12, GSAP, FBXL6, LMCD1, CDK4, ALG8, LY86, TBX2, MYORG, DOT1L, PIM1, FSCN3, MAGEA10, SYNGAP1, CASC3, ZNF827, ZNF445, KLF12, QKI, RALGAPA2,
IDH2, POLE2, ARHGAP31, NHERF4, CBLL1, RRAGD, KCNK16, ZDHHC13, C3orf18, PATJ, FOXJ2, PLA2G2D, FAM163B, CCDC171, NEURL1B, EID2B, XRCC1, CALML5, SPATA31G1, MXD4, MYBL2, KNOP1, C1QTNF12, DKK4, CNOT9,
ZNF275, PLA2G2E, PPP1R13B, NOS2, PDE6H, FASTKD3, LRP2, ARGLU1, YPEL4, ADIPOQ, ELK3, KLHL20, MBD3, PROKR2, PAK6, ZNF322, BICRA, PTPRZ1, NTRK2, CMKLR1, CAMK1, HIRA, PRR29, NOTCH2, PCGF2,
EPHA3, ASTE1, PYGO1, C4orf46, FOXF1, CASP3, MTMR1, EXOSC2, ADAM33, IMPDH1, NAB1, SIX2, NAB2, ZEB1, MGA, PCDHGA5, SS18, RUFY1, ITGB8, MMP25, PRDM14, ZNF672, UBASH3B, SLC35G6, MACROH2A2,
GRM4, UTS2R, DYRK1A, WLS, DGKB, ZCCHC8, ZNF12, ACAP2, RRH, SESTD1, SAXO2, NCOA2, TCF12, TADA3, AIP, CYP20A1, PM20D1, FNDC7, CHRNA3, NCBP3, TMTC2, FAT3, DLX1, SLC6A4, IFIT2,
PIANP, WNT5A, H2BC17, STRBP, NASP, FOSL2, FAM131B, AFDN, VPS9D1, AGAP2, PRIM1, DNAJC11, ZC3H11A, BHLHE40, CARMIL1, SLC4A4, NPY, SAFB2, HOXD1, VIRMA, KLF3, PCDHB12, RUSC1, WASF1, ZNF777,
BAMBI, MORN4, TNIK, SMC3, CHUK, ANKAR, ATXN7, ZDHHC11, PHLDA2, GDNF, RAB3B, HOXA10, BTG1, SLC25A40, DNAJB5, IBTK, ATP2B1, ANO4, CDK2AP2, MCM7, ACTR5, ZFAT, STXBP3, MAGI2, CAVIN3,
TRMT9B, NR1I2, CDKN1B, AUTS2, CLCN3, PCIF1, FRS2, TMC8, LATS1, VPS37D, SNAI1, CACNA1C, USP46, ESF1, SRSF7, CARD6, KIF24, INTS10, RYBP, MAML3, LALBA, CHRM4, TIMP2, CDH10, DDX4,
PABPC5, PDGFRL, PPDPF, MYF6, NRARP, PAPLN, TREM2, NAAA, CXCL3, CCDC182, MAN2A2, PCDHGA8, AGTRAP, SLC22A25, MCL1, AZGP1, KLHL14, PIGA, POMT1, ULK1, ZNF292, SH3RF1, CLDN7, KITLG, PHC2,
SAMD8, CIRBP, TMEM52B, ANKLE2, RERG, GRM8, SPTY2D1, NPTX2, RNF181, CHERP, DPF1, ABCC1, SUZ12, PER1, DDX20, LNX1, TEPSIN, CBLIF, KCND1, PELP1, ZSCAN12, AQR, PHKA1, DMAC1, SFPQ,
CEP120, TMEM26, RELN, LY6G6C, PDLIM7, TSLIG3A, SYNPO2L, DLGAP2, DISP3, ROBO4, TREX1, PHIP, SEPTIN1, TIMM29, SPRED3, YBX1, GRIK2, PKNOX1, TWIST1, KLC1, NPHP1, BARD1, XYLB, KIF26A, SYVN1,
HNRNPAB, ODAM, GPC2, ENPP1, ENDOU, UNK, RALB, IZUMO1R, BCL11A, NANP, LOC646862, ZBTB5, SAG, GPRIN1, SMAD1, SRD5A3, ATN1, KLHL7, TRPC4, MANBAL, DCAKD, HNRNPR, CALB2, PPARGC1B, HCAR2,
ITSN2, KCTD2, HIVEP1, NOBOX, SDR42E1, SPESP1, SPON1, COX11, SARM1, PPP4R1, DPP6, CPLX3, RBPJL, UBAC1, ZFP36L2, CREB1, ALOX5AP, GOLGA1, KAT2A, FEZ1, CHDH, KCNA10, DESI1, AFF1, TMEM88,
FN1, DACH2, OR11A1, INSM2, HES5, CEMIP2

Low expression (471):
ADAMTS3 EPHB4 PLSCR3 NRL TIMM8B ETFA INO80D COX7A2L PCDHA2 DAB2IP EIF3G OR5A1 HSPB8 HMX3 TERF2IP LMTK3 EPHB2 IER3 CHLSN ITGAE PPP1R3A NPAS1 GRIN2D USH2A KLHL26
MAPK9 FAM3B QNG1 DRC4 CABYR SYT13 POGLUT1 B4GALT3 RRAGB CCDC136 MPHOSPH6 GNPNAT1 ARAP1 ADGRL2 CYS1 MYADM PRKAG2 PGLYRP1 C4orf50 PAFAH1B1 DYNLT5 PPWD1 PRXL2B ADAM23 EMC2
BMAL1 MRPL35 MANBA TNFAIP3 SYCP3 SMARCA2 CLDN23 RAMP3 RPL26 GABBR2 HMOX2 NEK3 OR2T1 CHD2 GTF2H4 ASAH1 MUSTN1 TPRG1L LOC100129361 GUK1 NPAS3 CMTM4 PALMD SCNN1G GMPPA
YJU2 TRAPPC12 CEACAM1 ACSL1 DCST1 MIB2 PTPRCAP CER1 WNT9A FZR1 E2F6 TAAR5 OTP STAT5A ACKR3 PDLIM1 ASL FAU TELO2 ASPG HSPD1 MRPS34 CBR1 XPNPEP2 ZNF665
ANKRD13D NDUFC2 MYL2 SUMO1 GNG13 DBNL IL12A HGSNAT CHCHD4 MTA3 VCAM1 SLC25A33 MEGF8 PROX1 FRMD5 MICB PGM2L1 TEKT3 ATPSCKMT HSPB7 STMN4 DENND6A MEGF9 CEP162 SIX3
RPH3A SPOCK1 OR4B1 UBFD1 DOP1B SST CR1L NDN AGA NPM3 ACY1 ZNF565 AGXT2 MPC1 BCAM KIFC2 TESMIN CHRNA1 NDUFA2 ELK1 CABP7 SPRYD3 UCP1 SLC35H1 ABRACL
RNASE11 RPS6 AKIRIN1 PVALB AKR7A2 TOMM34 ATP5IF1 CCL4 TRIM32 ATP9B SART3 ACTR3 PSMB1 USP33 OLA1 MPP1 DDX52 GRM3 DUS1L SPNS2 MKLN1 SFN BPIFB2 BNIP3 TRIM3
SRP54 ECEL1 ABHD14B ABCA3 RPS8 YWHAB AGRN NUDCD3 KLF7 FECH CHIT1 MRPL37 COL19A1 RANBP1 NDUFB2 SLC67A1 DPH1 SMPDL3B THPO ARFGEF3 REEP5 SLC71A1 ACOT13 TAF13 CD83
PPID COMMD8 HDAC8 TAPT1 KLC2 RGN PRELID1 HAX1 AKR1E2 MSGN1 HTR1B SH2D5 PRSS41 SSBP3 SHCBP1L NCOA7 ATP8A2 DDT POLG2 TEKT4 GMFB DYNC1LI2 ACSM5 ERP44 NMUR2
MAFK NPDC1 CHRNA5 BEND6 PTGES3 HOXC9 CACNA2D3 SLC25A11 ACTR10 MMAA OGFOD1 PUM3 GPRIN3 MBLAC2 NLRC3 LY6G5B GSK3B CAMSAP1 CUTC AGFG1 AURKA CAPRIN1 GNPAT TBCB RNH1
DPCD ADAM7 PHYHIP NME4 NDUFV2 SLC35B2 CHRNA4 CHP1 SLC27A2 SEPTIN10 DAD1 CYP26B1 SEC61G LYPD6 SLC1A6 SPACA7 MSMO1 DNAJA2 PQBP1 CHID1 MAPK10 LEPROTL1 MAEA FANCI PTPN18
SLC9A6 PTCHD3 EML1 TRIM2 MOB3A NIPA1 OPRK1 MFSD6 APMAP NRXN1 HPCA NMNAT2 FLOT2 VDAC3 ATL3 NIT2 EPHA1 CAPZB HERC2 PSMD4 HSPBP1 MBNL1 MYO1C UBQLNL MEGF11
PLXNC1 IL10RA ZNF358 DGCR2 E2F3 CFAP298 YWHAZ MAP6 NLRC4 RAB6B SATB1 IFNK ZBBX TSG101 CGRRF1 TSC22D4 FAM135B EEF2 ARFIP2 MAGEE1 REG1B CPT1C FGF19 LRRIQ4 ARL1
GGN CCDC68 FRAT2 APBB1IP RAB3IL1 DHRS1 BIRC2 KCNC4 CPEB2 ADGRG7 ENTR1 PDCL3 UGT3A1 ADNP2 RPS28 MAOB RAP1GAP IGFALS PDHA1 OPRL1 TOR1AIP2 DIP2A KCTD10 CSTA CDH7
VPS28 NDUFS8 SGTB ESD PHAF1 NCAPH2 STOML2 ROCK2 LGALS1 SNX27 ANGPT4 CALB1 PIP4P1 C3orf52 PSTPIP2 UHMK1 EIF3D RESP18 ENDOD1 DBT KIF22 MAPK8IP2 EPHA8 GRK2 SYT2
ALS2 NEFL HGH1 OTX2 SIN3B MAP4K2 DDX19B GNAS KIF1A MAP2K4 ZP2 B3GNT1 SIX1 CMA1 HOXD9 NAP1L2 GOSR1 IGSF5 FERMT2 HSPH1 STX18 OMG COPS6 MTMR10 HOXC11
KPNA3 TM2D3 CYFIP2 SLC31A1 GTF2B AS3MT FCRL1 BPIFC GAS1 G3BP2 PON3 SDK1 EIF4G3 STK17B PSMA6 IDH3G RGS3 ALDH1A2 ACAD9 ENPP5 HOXB4 ENTPD1 TRABD RNF115 MIA
SKP1 RIPPLY3 PBLD COG7 SDSL UBE4A FLNB IWS1 SYT3 VKORC1L1 FIMP1 ARL5B UCHL1 DTNB OR52B4 BANF2 LRP1 DUSP26 PDRG1 GNB2 TXNDC8 NAE1 ARHGEF15 CNR1 CTTN
VAPB PPAT ZNF593 MCAM TBATA AGMAT TMEFF1 LTB4R LMBRD1 SLC9B2 MEA1 AGRP ALDH18A1 PDK3 INTS3 SLC6A15 AAMDC FADS3 ATG4B DVL1 EIF3I
